Organism: Homo sapiens
Source: miEAA, miRWalk Organs mature

microRNAs (13):
hsa-let-7b-3p, hsa-let-7b-5p, hsa-let-7e-3p, hsa-let-7e-5p, hsa-miR-195-5p, hsa-miR-200c-3p, hsa-miR-29a-3p, hsa-miR-29b-3p, hsa-miR-29c-3p, hsa-miR-320a-3p, hsa-miR-34a-5p, hsa-miR-9-3p, hsa-miR-9-5p

microRNA set: Cytoplasm
